Organism: Homo sapiens
Source: ChEA3 tissue library, osteoblast
Content: genes co-expressed with the factor in samples of this tissue

Co-expressed genes (300):
FAM222B, INPPL1, FBRS, NCOR2, SIN3B, PIP5K1C, CBARP, AKAP17A, TMEM184B, MBD1, GOLGA2, SYVN1, FHIP2B, ATP13A1, PRR12, TMEM161A, ZDHHC8, DVL3, SLC39A13, POFUT2, MOGS, AHDC1, LRFN3, TTYH3, SLC4A2,
MGRN1, FKRP, TMEM259, AGAP3, RUSF1, SLC75A1, ZNF865, TRAPPC14, BCL9L, BICRA, KMT2B, WIZ, MYPOP, SEC16A, ATXN2L, AMPD2, MAU2, RAI1, ATN1, ANKRD11, MINK1, ZNF703, SETD1B, MEF2D, MAP3K10,
USP20, RTL8C, RP11-274B21.3, FKBP10, BCAR1, CSNK1E, BRD4, COLGALT1, TEAD3, PIGS, ZNF384, MAP7D1, FBRSL1, ATXN7L3, POM121C, KLHL17, ARFGAP1, PRAG1, HDAC7, NADK, POM121, SHC1, TRIM46, CAMTA2, TFE3,
TSC22D4, MARK2, NCKAP5L, MIDN, ZFAND3, P3H4, CBX4, KIFC2, PPIL2, TESK1, CEP170B, LRCH4, ZNF513, REXO1, ZBTB45, EVI5L, SDF4, PPP1R12C, KCTD13, MBD6, KMT2D, RANBP10, SETD1A, GMIP, RERE,
DCBLD1, ARID1A, SCAF1, SPEG, P2RY11, TAOK2, RHOT2, SYDE1, NEURL4, CSNK1D, YTHDF1, VSIG10L, ARHGAP1, PCED1B, TAF4, CCDC9, DLG4, BET1L, MED15, RP4-583P15.15, AP2A1, PRELID3A, EHD2, SLC9A1, HSPB1,
KDM6B, ATF6B, GLI2, ZYX, PCYOX1L, DUSP8P5, STK40, SCARF2, MAML1, TAF1C, CNOT12, TBKBP1, RNF44, SPPL2B, ACIN1, FRS3, AGRN, BAZ2A, FBXL12, NAXD, DMWD, IMPDH1, MAPK7, TMEM256-PLSCR3, ZNF764,
ANKRD34A, CERCAM, PBX2, MST1P2, AGPAT1, DENND4B, CUEDC1, NPDC1, MARVELD1, PIAS3, CLK2, GORASP1, TNK2, PPP1R9B, PDLIM7, SAFB, KLC2, PPAN-P2RY11, IFFO2, GAK, MTA1, ZNF362, TM6SF2, EMILIN1, RFX1,
FBXO46, BRPF3, RBPMS, FBLIM1, LZTS2, TRIM65, ACTN4, OS9, RP11-274B21.12, TMEM175, PRICKLE4, ZNF319, SH2B1, FAM234A, CTF1, MAGEL2, ZFPM1, RP11-329A14.1, SRF, PLOD3, KDM2A, DDX11L2, ARL8A, POMT2, CLDN15,
SLC12A9, SLC4A3, CHERP, SLC12A4, MRTFA, SEMA4G, TECPR1, TM9SF4, SNRNP70, ZNF777, BTN2A1, TEN1-CDK3, RP4-669L17.8, SGSM3, ABCF3, ARHGEF17, P3H3, AC004985.12, PLPPR2, ECE1, PACS1, CHPF2, NECTIN2, CLPTM1, LEMD2,
TECPR2, TNRC6A, TYK2, POLRMTP1, MSL1, CELSR3, MAGED4, SH3BP2, PCGF2, EFEMP2, AGPAT3, PLXND1, SUGP2, ZNF598, STX16, GLI4, ANKRD52, WFS1, MIER2, CDC42BPB, PLA2G4B, SLC39A7, MAN2B1, GGA3, SLC26A10P,
PPP2R5B, RUSC1, EPN2, GLYR1, CHPF, PLCG1, ZNF696, COL4A2, NDEL1, AP000347.4, CNOT3, ASB16, DMPK, AL034550.1, BMP1, PPP1R18, CACTIN, NLGN2, ABCC10, CLASRP, TMEM198, ZNF274, DPAGT1, AGER, GRIN2D,
GPR173, GRAMD1A, SORBS3, NCK2, TEPSIN, TOM1L2, EP400, CDC42SE1, GRINA, ZNF512B, C1QTNF12, ULK1, BGN, ZNF783, LIME1, TMEM94, SIX5, MFAP2, AC234582.1, DUSP7, MNT, SLC22A17, ANAPC2, SAP25, SYN1

Transcription factor: MLXIP (MLX interacting protein)
